TCF3 (Homo sapiens): relations recorded in curated interaction databases

TCF3 interacts with AEBP1 (HPRD) [PMID 9624159]; ALDH18A1 (BioGRID) [PMID 22354994]; APEX1 (BioGRID) [PMID 28986522]; ASB2 (BioGRID) [PMID 21119685]; ASCL1 (IntAct/BioGRID/HPRD) [PMID 8900141, 10903890, 15318167, 33961781]; ASCL3 (IntAct/BioGRID/HPRD) [PMID 11784080, 32296183, 33961781]; ASCL4 (BioGRID) [PMID 33961781]; ATOH1 (BioGRID/HPRD) [PMID 14757642, 27542412]; ATOH7 (IntAct) [PMID 31696227]; ATOH8 (BioGRID) [PMID 22354994]; ATP1A3 (IntAct) [PMID 32814053]; ATP2A3 (BioGRID) [PMID 22354994]; AURKA (BioGRID) [PMID 28205554]; BCL11B (DIP) [PMID 19497860]; BCOR (IntAct/BioGRID) [PMID 26496610]; BHLHA15 (BioGRID/HPRD) [PMID 9073453, 22354994]; BHLHE40 (BioGRID) [PMID 9050988]; C1QBP (BioGRID) [PMID 22354994]; CALM1 (BioGRID/HPRD) [PMID 10757985]; CALM2 (BioGRID/HPRD) [PMID 10757985]; CALM3 (BioGRID/HPRD) [PMID 10757985]; CANX (BioGRID) [PMID 22354994]; CASP14 (BioGRID) [PMID 22354994]; CBFA2T3 (DIP/BioGRID/HPRD) [PMID 16407974, 19497860, 26593974]; CCNDBP1 (IntAct) [PMID 10915743].
TCF3 interacts with CCT2 (BioGRID) [PMID 22354994]; CHCHD3 (BioGRID) [PMID 22354994]; CHD3 (DIP) [PMID 19497860]; CHD4 (DIP) [PMID 19497860]; COLGALT2 (IntAct/BioGRID) [PMID 28514442, 33961781]; COX7A2 (BioGRID) [PMID 22354994]; CPD (BioGRID) [PMID 22354994]; CREBBP (BioGRID/HPRD) [PMID 12435739, 15507449, 22207202, 22387215, 32098872]; CSTA (BioGRID) [PMID 22354994]; CTNNB1 (HPRD) [PMID 9488439, 12107263]; DACH1 (BioGRID) [PMID 28205554]; DAXX (BioGRID) [PMID 19308989]; DDX17 (BioGRID) [PMID 22354994]; DDX20 (BioGRID) [PMID 22354994]; DNAJC10 (BioGRID) [PMID 22354994]; DTX2 (BioGRID) [PMID 35198878]; EEF1A2 (BioGRID) [PMID 22354994]; EGLN3 (IntAct/BioGRID) [PMID 26972000]; EIF5A (BioGRID) [PMID 22354994]; ELAVL1 (BioGRID) [PMID 19322201, 22354994]; ELK3 (BioGRID/HPRD) [PMID 8918463]; EP300 (BioGRID/HPRD) [PMID 12435739, 14752053, 22207202]; ERAL1 (BioGRID) [PMID 22354994]; ERLIN2 (BioGRID) [PMID 22354994]; FBL (BioGRID) [PMID 22354994].
TCF3 interacts with FERD3L (IntAct/BioGRID/HPRD) [PMID 12217327, 28514442, 33961781]; FIGLA (BioGRID) [PMID 33961781]; FKBP9 (IntAct/BioGRID) [PMID 28514442, 33961781]; FLG2 (BioGRID) [PMID 22354994]; FOXH1 (IntAct/BioGRID) [PMID 21828274]; GATA1 (HPRD) [PMID 7568177, 9209374, 9214632]; GATA2 (IntAct/HPRD) [PMID 7568177]; GLIS1 (BioGRID) [PMID 28205554]; GSE1 (BioGRID) [PMID 22354994]; H4C1 (BioGRID) [PMID 30804502]; H4C11 (BioGRID) [PMID 30804502]; H4C12 (BioGRID) [PMID 30804502]; H4C13 (BioGRID) [PMID 30804502]; H4C14 (BioGRID) [PMID 30804502]; H4C15 (BioGRID) [PMID 30804502]; H4C16 (BioGRID) [PMID 30804502]; H4C2 (BioGRID) [PMID 30804502]; H4C3 (BioGRID) [PMID 30804502]; H4C4 (BioGRID) [PMID 30804502]; H4C5 (BioGRID) [PMID 30804502]; H4C6 (BioGRID) [PMID 30804502]; H4C8 (BioGRID) [PMID 30804502]; H4C9 (BioGRID) [PMID 30804502]; HAND1 (IntAct/BioGRID/HPRD) [PMID 11802795, 16043483, 32296183]; HAND2 (BioGRID/HPRD) [PMID 11812799, 33961781].
TCF3 interacts with HDAC1 (DIP) [PMID 19497860]; HDAC2 (DIP) [PMID 19497860]; HES5 (HPRD) [PMID 14757642]; HNRNPL (BioGRID) [PMID 28611215]; HNRNPR (BioGRID) [PMID 22354994]; HOXA1 (HPRD) [PMID 9582372]; ID1 (IntAct/BioGRID/HPRD) [PMID 1922066, 9242638, 10915743, 11591653, 15138269, 19125693 and 4 more]; ID2 (IntAct/DIP/BioGRID/HPRD) [PMID 1922066, 9242638, 10915743, 11591653, 19321746, 19417068 and 5 more]; ID3 (IntAct/BioGRID/HPRD) [PMID 8759016, 9242638, 9525934, 10915743, 22354994, 25416956 and 2 more]; ID4 (BioGRID) [PMID 22354994, 35440621]; IL31 (IntAct) [PMID 33179750]; IMMT (BioGRID) [PMID 22354994]; INO80E (BioGRID) [PMID 17721549]; IRF2BP2 (BioGRID) [PMID 26593974]; KAT2A (BioGRID) [PMID 23044487, 28205554]; KAT2B (BioGRID/HPRD) [PMID 12435739, 15507449]; KDM1A (DIP/BioGRID) [PMID 19497860, 22354994]; KIF18A (IntAct/BioGRID) [PMID 26496610]; LANCL2 (BioGRID) [PMID 22354994]; LBR (BioGRID) [PMID 22354994]; LDB1 (DIP/BioGRID/HPRD) [PMID 9209374, 9214632, 16407974, 19497860]; LGALS7 (BioGRID) [PMID 22354994]; LGALS7B (BioGRID) [PMID 22354994]; LMO2 (HPRD) [PMID 7568177, 9209374, 9214632, 10866689]; LMX1A (BioGRID) [PMID 9199284].
TCF3 interacts with LMX1B (HPRD) [PMID 9199284]; LYL1 (DIP/BioGRID/HPRD) [PMID 8628307, 19497860]; MAPK1 (HPRD) [PMID 14592976]; MAPK3 (HPRD) [PMID 14592976]; MAPKAPK2 (BioGRID/HPRD) [PMID 10781029]; MAPKAPK3 (BioGRID/HPRD) [PMID 10781029]; MDFI (HPRD) [PMID 11238923]; MEF2C (HPRD) [PMID 8900141]; MEIS1 (HPRD) [PMID 10471746]; MEN1 (BioGRID) [PMID 19074834]; MESP1 (IntAct/BioGRID) [PMID 26694203, 36413948]; MESP2 (IntAct/BioGRID) [PMID 26186194, 28514442, 33961781]; MRPL23 (BioGRID) [PMID 22354994]; MRPL37 (BioGRID) [PMID 22354994]; MRPL39 (BioGRID) [PMID 22354994]; MRPL44 (BioGRID) [PMID 22354994]; MRPL49 (BioGRID) [PMID 22354994]; MSC (BioGRID/HPRD) [PMID 9584154, 33961781]; MSGN1 (BioGRID) [PMID 33961781]; MYCN (BioGRID) [PMID 35013218]; MYF5 (BioGRID/HPRD) [PMID 2385294, 9242638]; MYF6 (IntAct/BioGRID) [PMID 9242638, 28514442, 33961781]; MYL6B (BioGRID) [PMID 22354994]; MYO1B (BioGRID) [PMID 22354994]; MYOD1 (IntAct/DIP/BioGRID/HPRD) [PMID 9001211, 9050988, 9184158, 9242638, 10471746, 10915743 and 1 more].
TCF3 interacts with MYOG (IntAct/DIP/BioGRID/HPRD) [PMID 1325437, 2163343, 9242638, 10471746, 26186194, 28514442 and 1 more]; NCL (DIP) [PMID 9050988]; NDUFB4 (BioGRID) [PMID 22354994]; NEDD9 (BioGRID/HPRD) [PMID 10502414]; NEUROD1 (IntAct/BioGRID) [PMID 14752053, 26186194, 28514442, 33961781]; NEUROD4 (BioGRID) [PMID 33961781]; NEUROG1 (BioGRID) [PMID 33961781]; NEUROG3 (IntAct/BioGRID) [PMID 28514442, 33961781]; NHERF1 (BioGRID) [PMID 22354994]; NHLH1 (IntAct/BioGRID) [PMID 12878195, 35140242]; NHLH2 (BioGRID) [PMID 22354994, 33961781]; NSD3 (BioGRID) [PMID 28205554]; OLIG1 (BioGRID) [PMID 15280210]; OLIG2 (BioGRID) [PMID 15280210]; PARP1 (DIP/BioGRID) [PMID 9050988]; PBX1 (HPRD) [PMID 10471746]; PCBP1 (BioGRID) [PMID 22354994]; PDX1 (HPRD) [PMID 10636926]; PECAM1 (IntAct) [PMID 32814053]; PIP (BioGRID) [PMID 22354994]; PKNOX1 (HPRD) [PMID 10471746]; PLD1 (IntAct) [PMID 32814053]; PON2 (BioGRID) [PMID 22354994]; PRMT5 (BioGRID) [PMID 22354994]; PRPF8 (BioGRID) [PMID 22354994].
TCF3 interacts with PSMD4 (BioGRID/HPRD) [PMID 9235903]; PSMD9 (IntAct/HPRD) [PMID 10567574, 25009770]; PTF1A (BioGRID) [PMID 18834332]; RAB5A (IntAct) [PMID 32814053]; RALGAPA1 (HPRD) [PMID 12200424]; RAMP2 (HPRD) [PMID 10086727]; RB1 (DIP/BioGRID/HPRD) [PMID 10866689, 19497860]; RBM39 (BioGRID) [PMID 22354994]; RCOR1 (DIP/BioGRID) [PMID 19497860, 22354994]; RIGI (BioGRID) [PMID 32513696]; RNF14 (BioGRID) [PMID 23449499]; RPL13 (BioGRID) [PMID 22354994]; RPL14 (BioGRID) [PMID 22354994]; RPL23A (BioGRID) [PMID 22354994]; RPL24 (BioGRID) [PMID 22354994]; RPL31 (BioGRID) [PMID 22354994]; RPL36A (BioGRID) [PMID 22354994]; RPL37 (IntAct/BioGRID) [PMID 21988832]; RPN2 (BioGRID) [PMID 22354994]; RPS13 (BioGRID) [PMID 22354994]; RTRAF (BioGRID) [PMID 22354994]; RUNX1 (DIP/BioGRID) [PMID 15333839, 19497860, 28533407]; RUNX1T1 (BIND/BioGRID/HPRD) [PMID 15333839]; RUVBL1 (IntAct) [PMID 16230350]; RUVBL2 (IntAct) [PMID 16230350].
TCF3 interacts with SAFB (BioGRID) [PMID 22354994]; SCX (BioGRID) [PMID 9050988]; SERPINA1 (IntAct) [PMID 10915743]; SERPINH1 (BioGRID) [PMID 22354994]; SETSIP (BioGRID) [PMID 22354994]; SF3A3 (BioGRID) [PMID 22354994]; SKP2 (BioGRID/HPRD) [PMID 14592976, 15456869]; SLC25A10 (BioGRID) [PMID 22354994]; SLC25A4 (BioGRID) [PMID 22354994]; SLC51A (BioGRID) [PMID 26496610]; SMAD4 (BioGRID) [PMID 35831314]; SON (BioGRID) [PMID 22354994]; SOX2 (BioGRID) [PMID 21532573, 29383478]; SPIN1 (BioGRID) [PMID 22354994]; SRF (HPRD) [PMID 8617811]; SSBP1 (BioGRID) [PMID 22354994]; SSBP2 (DIP) [PMID 19497860]; SSBP3 (DIP) [PMID 19497860]; STK38 (BioGRID) [PMID 22354994]; SUPT3H (BioGRID) [PMID 23044487]; TADA2A (BioGRID) [PMID 23044487]; TAF4 (IntAct/DIP) [PMID 17483474]; TAL1 (IntAct/DIP/BioGRID/HPRD) [PMID 7568177, 8159721, 9209374, 9214632, 9824680, 16407974 and 5 more]; TAL2 (BioGRID/HPRD) [PMID 8152805, 33961781]; TCAF1 (IntAct/BioGRID) [PMID 25416956, 32296183].
TCF3 interacts with TCF12 (IntAct/DIP/BioGRID/HPRD) [PMID 1446075, 19497860, 21828274]; TCF15 (BioGRID) [PMID 33961781]; TCF21 (BioGRID/HPRD) [PMID 11591653, 21771727]; TCF23 (BioGRID) [PMID 33961781]; TCF24 (BioGRID) [PMID 22354994]; TCF4 (IntAct/BioGRID) [PMID 20211142, 28514442, 33961781]; TET2 (BioGRID) [PMID 22354994]; TFF3 (BioGRID) [PMID 22354994]; TIMM50 (BioGRID) [PMID 22354994]; TLE1 (BioGRID) [PMID 18611861, 24596249]; TLE3 (BioGRID) [PMID 37689310]; TRIM33 (BioGRID) [PMID 20603019]; TRRAP (BioGRID) [PMID 23044487]; TWIST1 (IntAct/BioGRID/HPRD) [PMID 10749989, 11248247, 20714342, 22354994, 33961781]; TWIST2 (IntAct/BioGRID) [PMID 32296183, 33961781]; UBE2I (IntAct/BioGRID/HPRD) [PMID 9013644, 9409784, 10497239]; UQCRC2 (BioGRID) [PMID 22354994]; USF1 (BioGRID) [PMID 9050988]; USP7 (BioGRID) [PMID 33664368]; VIM (IntAct) [PMID 32814053]; XPO1 (BioGRID) [PMID 26673895]; YY1 (BioGRID) [PMID 17721549].
TCF3 is in a complex with ACTL6A (CORUM) [PMID 16230350]; ACTR5 (CORUM) [PMID 16230350]; ACTR8 (CORUM) [PMID 16230350]; INO80 (CORUM) [PMID 16230350]; INO80B (CORUM) [PMID 16230350]; INO80C (CORUM) [PMID 16230350]; INO80D (CORUM) [PMID 16230350]; INO80E (CORUM) [PMID 16230350]; LDB1 (CORUM) [PMID 10866689]; LMO2 (CORUM) [PMID 10866689]; MCRS1 (CORUM) [PMID 16230350]; NFRKB (CORUM) [PMID 16230350]; RB1 (CORUM) [PMID 10866689]; RUVBL1 (CORUM) [PMID 16230350]; RUVBL2 (CORUM) [PMID 16230350]; TAL1 (CORUM) [PMID 10866689].